# ZNF383 (zinc finger protein 383)

Organism: Homo sapiens
Source: ChEA3 tissue library, pancreas
Content: genes co-expressed with the factor in samples of this tissue

Co-expressed genes (300):
ZNF665 ZNF556 ZNF891 C2orf92 LRRC57 ZNF713 TSPAN10 ZBTB8A ZNF793 FCAR IGHVII-30-43 ZNF506 TMEM266 NANOG ZNF814 C5AR2 FAM227A GABPB2 TCF23 ZNF70 ZNF101 OPHN1 ZNF527 CFAP97D1 USP8
MPV17L HERC2P8 MRPS17P1 AC073065.3 ZBTB8B CFAP74 SCAND2P ADGRD2 ODF2L ZNF26 HERC2P5 MORN3 PDE6A ZNF8 SPN IL12RB1 HINFP CA5A ZNF791 AP4S1 XPNPEP3 SAG RPS6KA5 GTF2IRD2 TRIM73
RPAP2 NOPCHAP1 USHBP1 MIPOL1 KIF6 AF111168.1 OR7D2 ZNF37BP CATSPER2 TMEM45A C4orf36 TAF8 CCDC122 CRX PCDHGA6 CCL16 RILPL1 TMEM212 RP11-111M22.2 ZNF829 SEPTIN7P2 CCDC30 DNAAF1 FAM221A GSG1
CRYBB2P1 PPP5D1P ASB3 KCTD19 IDO2 DRAXIN KIAA1328 ORC4 BLOC1S6 ZC3H12D TBC1D8B HYKK SLC2A11 SLC35E3 KPNA5 XKR9 CEACAM22P NIBAN3 CHST12 CTC-281F24.3 MORC4 MYCBPAP SFT2D2 TSLIG3C ASTN2
EFHC1 INPP5B SULT1B1 POU5F2 ZNF347 PCDHGA8 ZNF382 CYP4F8 GK5 AC156455.2 NPFFR1 TMEM116 FRK CATSPERG SFXN2 GYG2P1 ZNF674 RAD51D ZC3H8 ZNF37A FAM228B EFCAB6 CNKSR3 ATP9B CYSLTR1
KCNG4 SLC52A1 AGO3 DFFB MYLK3 PAAF1 STRC HAMP AC017081.1 AC017081.3 PCBD2 NMNAT1 CYP1A2 FAM241A ADAMTSL3 ASPA BORCS8 ABHD1 C3orf62 ZNF7 ATP1A4 SLC26A8 CFLAR RP11-229P13.2 AC073333.1
PSPN ZNF605 ZNF765 ADAM32 INTU RP11-307A17.2 ZNF169 HLA-DQA1 YIPF4 COLEC12 LINC02210 AC004813.1 RNF115 SLC9A4 MRNIP OPA3 ARSG DMAC2L RP11-286N22.8 NRDE2 HTN1 N4BP2L2 YWHAQP5 PINLYP NUBPL
TCEANC2 ZNF233 LRIG2 GPR155 PIGL ZNF611 PLEKHD1 ZNF766 MDM4 GNRHR2 TSEN2 EPB41L4A LDHAL6CP GPALPP1 NEK5 C2orf81 GOLGA2P5 ZNF490 HERC2P9 DRC8 PEAK1 SIGLEC10 FBXW12 METTL2B FBXL20
SLC1A6 CTD-2521M24.4 SCAI ZSCAN30 AL136097.1 ZNF283 GPR82 SLFN12L TMEM182 FSIP2 BCAS4 RP11-583F2.1 ZNF471 CSPG4P12 TNFRSF9 TMEM192 AMD1P4 FBXO15 ZNF19 LCLAT1 MAPKAPK5 ZNF716 ACSF3 PEX26 WDPCP
ZNF557 SLC25A45 RNFT2 CICP27 CASP16P ZNF785 LRRC74B CFAP54 TRMT9B ZNF273 ZNF280D RP11-551L14.4 PRSS40A RP11-153M7.3 CROCCP3 ZNF529 CEP89 IZUMO2 HELB ZNF774 AL354822.1 CCDC169 AC110926.4 PABIR3 TRIM52
NPAP1 SPRYD4 CLK3 ZNF789 CFAP69 EPPIN HEMK1 PDZD7 P2RX7 CDKL5 ZNF440 ZBTB25 PRSS27 ADIPOQ ASB18 GRM6 RPLP0P2 PXMP4 GFOD2 CCDC180 LRRC2 SPATA33 MROH7 EFCAB11 MYO15A
TIMM23B RASEF TRPV3 RPP14 STARD9 ZNF431 SPATA6L CA5B REL LASP1NB CCDC90B ZNF554 ZNF426 SLC25A16 RP11-44D5.1 TIGD1 GTF2IP7 ZNF875 INSL6 WFDC1 C12orf76 FCRL5 BAZ2B SLC60A2 GRAMD4P3
